Undulate ribs
Homo sapiens, Human Phenotype Ontology gene annotations

An abnormally wavy surface or edge of the ribs.

Identifier: HP:0010561
Synonyms: Wavy ribs
Parent terms: is a Abnormal rib morphology

Genes with this phenotype in their diseases (5):
- RTL1 (retrotransposon Gag like 1): Kagami-Ogata syndrome due to paternal uniparental disomy of chromosome 14 (ORPHA:96334, occasional)
- MEG3 (maternally expressed 3): Kagami-Ogata syndrome due to paternal uniparental disomy of chromosome 14 (ORPHA:96334, occasional)
- TRPV6 (transient receptor potential cation channel subfamily V member 6): hyperparathyroidism, transient neonatal (OMIM:618188, 1/6)
- CCN2 (cellular communication network factor 2): kyphomelic dysplasia (OMIM:211350)
- DLK1 (delta like non-canonical Notch ligand 1): Kagami-Ogata syndrome due to paternal uniparental disomy of chromosome 14 (ORPHA:96334, occasional)
